congenital disorder of glycosylation Ig
Mus musculus, Alliance of Genome Resources disease annotations

A congenital disorder of glycosylation I that is characterized by facial dysmorphism (prominent forehead, large ears, thin upper lip), generalized hypotonia, feeding difficulties, moderate to severe developmental delay, progressive microcephaly, frequent upper respiratory tract infections due to impaired immunity with decreased immunoglobulin levels, and decreased coagulation factors and has material basis in homozygous or compound heterozygous mutation in the gene encoding dolichyl-P-mannose:Man-7-GlcNAc-2-PP-dolichyl-alpha-6-mannosyltransferase on chromosome 22q13.

Identifier: DOID:0080559
Synonyms: ALG12-congenital disorder of glycosylation; ALG12-RELATED DISORDER; CDG1G; CDG Ig; CDGIg; congenital disorder of glycosylation 1g
Parent terms: is a congenital disorder of glycosylation type I; is a autosomal recessive disease
Evidence codes: IEA electronic annotation

Associated genes (1):
- Alg12 (ALG12 alpha-1,6-mannosyltransferase): implicated via orthology, IEA based on ALG12 (Hsa)
